# ABHD10

Organism: Homo sapiens
Source: miEAA, NPInter mature

microRNAs (19):
- hsa-miR-499a-3p
- hsa-miR-205-3p
- hsa-miR-569
- hsa-miR-410-3p
- hsa-miR-646
- hsa-miR-1248
- hsa-miR-551b-3p
- hsa-miR-526b-3p
- hsa-miR-4282
- hsa-miR-379-3p
- hsa-miR-27a-3p
- hsa-miR-411-3p
- hsa-miR-1252-5p
- hsa-miR-183-3p
- hsa-miR-491-3p
- hsa-miR-27b-3p
- hsa-miR-1207-3p
- hsa-miR-578
- hsa-miR-548c-3p
